# THAP1 (THAP domain containing 1)

Organism: Homo sapiens
Source: ChEA3 tissue library, adipose
Content: genes co-expressed with the factor in samples of this tissue

Co-expressed genes (300):
RWDD4, TIPRL, RLIG1, COMMD8, TWF1, DCPH1, MICU2, ZCCHC10, ELMOD2, BTBD1, GSKIP, COIL, FASTKD3, RBM18, ABRAXAS2, RPE, UBA3, ARL6, XRCC4, TMA16, ACTR6, AK6, CNIH1, ARL1, COPS4,
IER3IP1, PFDN4, METTL18, C1D, RDH14, PLRG1, TMCO1, ATAD1, C10orf88, PPP2R3C, VTA1, NUP54, JKAMP, PSMA1, CAAP1, ZBED8L, GLO1, LAMTOR3, BCAS2, CGRRF1, RFK, AP1AR, CUL2, MTFR1, UFM1,
PCGF6, NAT1, ATG4C, CEP20, ZMPSTE24, MRPL1, UBE2D1, LRRC40, MBLAC2, BET1, CCDC126, PSMA4, URI1, ERGIC2, EIF2S1, RSL24D1, CCDC43, ASNSD1, BMI1, SCOC, ZBTB6, MZT1, ACTR10, MAGOHB, MMADHC,
NXT2, RPF1, PUS3, DERA, EIF2A, SELENOF, UBE2V2, CHMP2B, ZNF271P, SNRNP27, DENR, TXNDC9, VAMP7, ARMC1, AZI2, TMEM14A, FAM114A2, RARS2, MRPL50, FPGT, HSF2, SFR1, GON7, DNAJC25-GNG10, ABHD10,
YAE1, GNG10, RANBP6, FUNDC1, CAPZA1, MTERF3, PIGK, LYPLA1, IFT57, TMED2, SDHAF3, SUMO1, PSMC6, DCLRE1A, RAB4A, ASF1A, SHLD3, SCFD1, MED7, CCT8, CHMP5, GRSF1, UBE2E1, MRPS35, MOB4,
SLC30A9, TFAM, CMTR2, ZUP1, RBM45, CISD2, THOC7, TRMT10A, SRP9, NCBP2, PAIP1, VPS37A, SGPP1, SMIM30, PEX2, TRMT1L, SNX6, RMDN2, EIF3M, ACTL6A, ZNF582, SLC35B3, IFTAP, ENOPH1, DDX20,
ALG6, RPAP3, CBX3, ZNF770, MAP3K7, TMED10, MORN2, TBK1, ATG5, COMMD10, STRAP, TRMT11, GIN1, TSNAX, TCEAL1, POLR2M, MSANTD4, ANKRD13C, SELENOT, TMX3, GDI2, PSMD10, C1GALT1C1, EEF1E1, SLC25A46,
ZNF613, ABCD3, DESI2, PDCD2, HPF1, NUDT12, BZW1, ADPRM, ETAA1, ZBED8, RBBP9, TIMM17A, FASTKD2, PPP1R8, ARMCX5, NUDT15, DSCC1, ZNF146, AP3S1, GTF2F2, TSEN15, KIAA1586, SRP19, GNPAT, KATNA1,
ANAPC13, AGA, C2orf69, CDK7, MKRN2, ZC3H15, SF3B6, IFT52, ZFAND1, PDIK1L, VBP1, LZIC, CCT6A, PIH1D2, ETFRF1, SARNP, FASTKD1, GET1, BIRC2, EIF3E, NUFIP1, RAB10, MCTS1, SLC35A5, SS18L2,
NDFIP2, TMEM167A, GTF2E1, OAT, FBXO28, ZNF416, OTUD6B, POLR3F, TAF9, HENMT1, GORAB, SNRPB2, PI4K2B, SLC30A6, TMEM267, EXTL2, COPS3, TMEM242, TTC33, PEX12, PRELID3B, GLRX3, ANKRA2, MAGT1, ABCB10,
DYNLT3, CAPZA2, ZFP1, TRIAP1, C4orf46, SDAD1P1, UPRT, TCEAL8, C8orf76, ALG5, TRIM23, ZNF879, AAGAB, PHF5A, TOMM70, MIS12, TRMT10C, NIPA2, GSTA4, RMND1, COMMD2, PAK1IP1, ZNF287, ZW10, AASDH,
RNF139, YEATS4, FYTTD1, C6orf120, CHAC2, SDHD, CLP1, NDUFA5, LIG4, RPF2, UBTD2, TEX30, TMEM126B, MED21, BORCS7, MTX2, COMMD3, MYNN, COX11, TSN, DARS1, TMED7, C1orf52, NDUFAF4, PSMC2
